Organism: Homo sapiens
Source: ChEA3 tissue library, muscle
Content: genes co-expressed with the factor in samples of this tissue

Co-expressed genes (300):
ASH1L, KMT2C, SORBS1, ZBTB20, SETBP1, ARID1B, N4BP2L2, RALGAPA1, VPS13D, AFF1, UBN2, CRYBG3, INO80D, BICRAL, PHC3, CARINH, BRD10, DMD, KANSL1, ZNF248, MBNL1, MDM4, STARD9, NFIB, ELK4,
SLMAP, HLF, LRRC37A2, ANKRD12, HOOK3, ELF2, SYNPO2, VPS13C, MPV17L, LNPEP, RC3H1, PREX2, NHLRC2, GPATCH2L, ZC3H6, TUT4, USF3, ZNF407, BLTP1, NR3C2, AKAP9, BAZ2B, NBEA, ZNF652, USP24,
RALGAPA2, PCM1, MYO9A, HMCN2, PPP1R9A, KANSL1L, ARHGAP10, ANKAR, WDR7, RP11-213G2.3, SMARCA2, SMG1P1, BRWD1, ZNF782, ZNF33A, CEP350, FOXP2, PPM1L, SECISBP2, MARCHF6, UBR2, ZNF780B, CLASP1, DIP2C-AS1, ARL17B,
PPARGC1B, EPC1, LIFR, NCOR1, ABCA5, SMAD4, PIAS2, HERC1, MRTFB, HECTD4, SYNE2, MED13, NEB, ZBTB44, CNOT4, PDE4D, FOXN3, SOX6, TNRC6C, RORA, TDRD3, ZBTB16, ATG2B, HIPK3, SPARCL1,
CLASP2, VPS13A, ROCK2, ATXN7, MGAT4A, RP11-274B21.1, DDI2, MS4A6A, DOCK4, SYNE1, CLIP1, KIF1B, SVIL, PURA, PLEKHM3, SETD2, PER3, SPPL2A, MED13L, MKLN1, CH17-472G23.4, ABCA10, TNRC6B, ANKHD1, CDKAL1,
RIF1, ESR1, DNHD1, B3GALNT2, MBD5, RREB1, ACOX1, AC013461.1, FANCC, HECTD1, CMYA5, CIITA, FILIP1L, KAT6A, CEP68, INSR, NRDE2, ABCC9, ZNF33BP1, NPIPB4, TNRC6A, PER2, TMEM14EP, HYCC2, HELZ,
TCP11L2, PPM1A, ANK2, PRKAA2, MDN1, ZNF236, ATXN1, SNX13, GIGYF2, RP11-1023L17.1, PCMTD1, PYGO1, SHE, ZZEF1, ZNF91, SNRK, ZNF573, SPATA31G1, PCNX1, ZNF264, GTF2IRD2B, ACACB, SMG1P5, SMG1P4, HSPBAP1,
GCFC2, SPDYE16, SMG1, SLCO2B1, SPG11, USP15, TTN, FBXW7, KLHL24, BCLAF3, DYRK1A, SSH2, ZNF280D, KIAA1217, PTPRB, PTPN4, CLMN, PRDM2, KDM7A, RP11-568K15.1, CARD8, PIK3R1, SNX27, REV1, ATP8A1,
HDAC4, ARIH1, CPED1, ATF7IP, RICTOR, CHD9, MYCBP2, ZNF507, FGD4, GANC, TAF1, CLK4, HIVEP2, SMG1P3, TTBK2, FHIP1A, ATP8A2P2, ZXDC, AC002366.3, SENP6, OTUD7B, ZNF814, ZNF721, USP54, LRCH3,
ZBTB37, CFLAR, RAB11FIP1P1, DIAPH2, MTPAP, ATAD2B, SAR1B, MARF1, RMND5A, LRIG2, MORC3, TSPYL6, NCOA2, UBR3, PCDHGA8, TAS2R30, ABCA6, CXCR6, MLANA, VWA8, PCDHGB8P, DPH6, JAK2, ZMAT1, ZNF233,
PDE4DIP, NR2C2, TXNIP, MTMR10, ATOSA, DENND11, VWF, MLH3, TET2, NAIP, ZFYVE26, MSL2, PCF11, RAB21, SCAPER, HERC2P9, ZNF546, ZNF808, MYPN, LONP2, ZNF662, PDE7A, UBE3A, POLR2J3, LCOR,
AMOTL1, YTHDC2, USP31, AKAP6, RNF169, ICE2, USP47, THRB, TTC23, ANKRD36, ICA1L, CACUL1, KALRN, FBXO32, ZNF577, F8, FBXL4, ZNF44, ZNF552, AC069063.2, SOS2, VPS8, PALMD, SCAF8, KPNA4

Transcription factor: NFIA (nuclear factor I A)
